Cell type: Pdc-nash, Liver
Species: Mus musculus
Database: singleCellBase
Papers: Niche-Specific Reprogramming of Epigenetic Landscapes Drives Myeloid Cell Diversity in Nonalcoholic Steatohepatitis
Tissue: Liver

Markers, PMID 32362324 (20):
Atp1b1, Bst2, Ccr9, Cd209d, Cd300c, Cox6a2, Dnajc7, Irf8, Klk1, Lgals1, Ly6c2, Ly6d, Pacsin1, Plac8, Rnase6, Sell, Siglech, Smim5, Tsc22d1, Upb1
